Organism: Mus musculus
Source: Mouse Genome Informatics, Mammalian Phenotype annotations of single-gene genotypes

Genes whose perturbation gives this phenotype (1):
- Ahr (aryl-hydrocarbon receptor): Ahr<tm1Yfk>/Ahr<tm1Yfk> PMID:22232670

Further genes annotated to more specific terms (1):
Htatip2

Phenotype: increased urinary bladder carcinoma incidence
greater than the expected number of a malignant neoplasm of the urinary bladder, arising from epithelial cells, occurring in a specific population in a given time period
Identifier: MP:0009550
Parent terms: is a abnormal urinary bladder morphology; is a increased carcinoma incidence; is a increased urinary system tumor incidence
Child terms with annotated genes: increased urinary bladder transitional cell carcinoma incidence (1)
